pge2
Homo sapiens, Harmonizome dataset GeneRIF Biological Term Annotations

Set type: biological term
Association: gene-biological term associations from literature-supported statements describing functions of genes
Measurement: association by literature curation

Genes (167):
ICAM1, IL1A, F2RL3, MUC5AC, IFNG, SRC, TNFSF9, MMP1, EGR1, FLT3LG, YBX1, MAPK3, KCNMA1, MUC2, NR4A2, CFTR, AKR1B1, AIMP1, CYP2S1, FGF9, PRKACA, NOX4, CD80, ID1, EP300,
TAC1, CELF2, PTK2, VEGFA, AR, PVALB, EREG, HPGD, TRIM63, FGFR1, MMP3, RERG, HRH2, STAR, PTAFR, IRF1, LEP, PTGER4, F2RL1, CD70, PTGES, SMAD4, CYP19A1, ADIPOR1, ITGB3,
PLIN3, AKT1, CCR7, IGFBP5, NR2C2, TNFSF11, MAPK1, CEBPB, PDE4A, JUN, PTGS2, TNFRSF4, MMP9, ARRB1, HTR2A, PPARG, DEFB4A, STAT3, IL18, P2RY1, PDE4C, PTGER1, PLA2G6, DRD3, NR5A1,
FOS, SP1, COL1A1, HIF1A, P2RX7, VDR, IL1B, IL6, HGF, MMP2, PTGES2, GPR68, DNMT3A, CD46, ITGAV, PTGER2, ITGAM, TGFB1, MTOR, BRCA1, TPSAB1, TNF, MIF, HMOX1, IFNA1,
PGR, F2, MET, TNFSF4, EGF, TLR4, ESR2, PPARD, F2R, CXCL10, MAPK14, EGFR, MKI67, IFNL1, IL2RG, MAP3K1, SOCS3, HRH4, LGR5, CXCL12, MAPK8, RELA, ALOX5AP, BIRC5, PAPPA2,
TLR2, ABCC4, IL4, ANGPTL4, CD4, NOX1, PLA2G1B, APP, PLA2G4C, SNAI1, RAP1A, HIPK2, TNFRSF11B, MAP4K1, BRS3, MIR29A, SLC22A6, HLA-DQB1, CDH1, SMAD2, IDO2, RASSF1, NOTCH2, DDIT3, SLCO2A1,
PTGER3, BMP2, PFN1, CXCR4, RAPGEF3, AREG, NFKB1, BCL2, PXN, CXCL8, ANGPT2, TSC2, S1PR2, BMP2K, PLA2G4A, FGF2, PTGS1
